Organism: Homo sapiens
Source: Harmonizome dataset DisGeNET Gene-Disease Associations
Set type: disease
Association: gene-disease associations curated from genetic association studies
Measurement: genetic association by data aggregation from genome-wide association and other genetic association studies

Genes (7):
PTPRF EDA FIG4 TWIST2 TP63 SLC25A24 CDH11

Gene list: Congenital Absent Nipple
Link: https://www.disgenet.org/browser/0/1/0/C0175755
